Disease: Carney complex
Species: Homo sapiens
Database: Rat Genome Database disease ontology annotations
Description: A syndrome characterized by myxomas, spotty pigmentation of the skin and endocrine overactivity.
Identifier: DOID:0050471
Synonyms: CAR; Carney complex, type 1; Carney complex, type 2; Carney complex, type I; Carney complex, type II; Carney Myxoma Endocrine Complex
Parent terms: is a autosomal dominant disease; is a syndrome; is a Skin Abnormalities; is a Myxoma; is a Multiple Abnormalities
Child terms with annotated genes: Carney Complex Variant (1)
Evidence codes: EXP inferred from experiment; IAGP association of genotype and phenotype; ISS sequence or structural similarity

Genes annotated directly (1):
- PRKAR1A (protein kinase cAMP-dependent type I regulatory subunit alpha): EXP from CTD PMID:27825928; IAGP from ClinVar; IAGP from OMIM; 23 more

Further genes annotated to more specific terms (1):
- MYH8 (myosin heavy chain 8)
